GW572399X
Homo sapiens, Probes & Drugs

Targets (25):
- KDR (kinase insert domain receptor): biochemical pActivity 6.3
- PIP4K2C (phosphatidylinositol-5-phosphate 4-kinase type 2 gamma): inhibitor; biochemical pActivity 5.64
- VDAC3 (voltage dependent anion channel 3): inhibitor; biochemical pActivity 5.8
- RIOK2 (RIO kinase 2): inhibitor; biochemical pActivity 5.67
- ILK (integrin linked kinase): inhibitor; biochemical pActivity 5.73
- PDGFRB (platelet derived growth factor receptor beta): inhibitor; biochemical pActivity 5.83
- MAP2K1 (mitogen-activated protein kinase kinase 1): inhibitor; biochemical pActivity 5.85
- AKT2 (AKT serine/threonine kinase 2): inhibitor; biochemical pActivity 5.71
- CDK2 (cyclin dependent kinase 2): inhibitor
- FLT1 (fms related receptor tyrosine kinase 1): cellular pActivity 5.33
- NQO1 (NAD(P)H quinone dehydrogenase 1): inhibitor; biochemical pActivity 5.72
- AKT3 (AKT serine/threonine kinase 3): inhibitor; biochemical pActivity 5.81
- AGPS (alkylglycerone phosphate synthase): inhibitor; biochemical pActivity 5.69
- FLT4 (fms related receptor tyrosine kinase 4): cellular pActivity 5.33
- CDK17 (cyclin dependent kinase 17): inhibitor; biochemical pActivity 5.68
- PRKAG1 (protein kinase AMP-activated non-catalytic subunit gamma 1): inhibitor; biochemical pActivity 5.75
- NNT (nicotinamide nucleotide transhydrogenase): inhibitor; biochemical pActivity 5.75
- AKT1 (AKT serine/threonine kinase 1): inhibitor; biochemical pActivity 5.71
- FLT3 (fms related receptor tyrosine kinase 3): inhibitor; biochemical pActivity 6.79
- GRK2 (G protein-coupled receptor kinase 2): inhibitor; biochemical pActivity 5.72
- MAP2K2 (mitogen-activated protein kinase kinase 2): inhibitor; biochemical pActivity 5.76
- PYGL (glycogen phosphorylase L): inhibitor; biochemical pActivity 5.72
- STK26 (serine/threonine kinase 26): inhibitor; biochemical pActivity 5.85
- CDK16 (cyclin dependent kinase 16): inhibitor; biochemical pActivity 5.75
- PRKAG2 (protein kinase AMP-activated non-catalytic subunit gamma 2): inhibitor; biochemical pActivity 5.86
